SON
Homo sapiens, miEAA, NPInter mature

microRNAs (97):
hsa-miR-103a-2-5p hsa-miR-10a-3p hsa-miR-10b-3p hsa-miR-1282 hsa-miR-1288-3p hsa-miR-129-1-3p hsa-miR-132-3p hsa-miR-1323 hsa-miR-140-3p hsa-miR-145-3p hsa-miR-146b-3p hsa-miR-1470 hsa-miR-154-3p hsa-miR-16-2-3p hsa-miR-18a-3p hsa-miR-193b-3p hsa-miR-195-3p hsa-miR-19b-1-5p hsa-miR-204-3p hsa-miR-205-3p hsa-miR-211-3p hsa-miR-2115-3p hsa-miR-212-3p hsa-miR-218-2-3p hsa-miR-221-3p
hsa-miR-2909 hsa-miR-297 hsa-miR-300 hsa-miR-301a-3p hsa-miR-301b-3p hsa-miR-302a-3p hsa-miR-3065-3p hsa-miR-30a-3p hsa-miR-30b-3p hsa-miR-30c-1-3p hsa-miR-30d-3p hsa-miR-30e-3p hsa-miR-3128 hsa-miR-3149 hsa-miR-320a-3p hsa-miR-320b hsa-miR-320c hsa-miR-320d hsa-miR-320e hsa-miR-323a-3p hsa-miR-324-3p hsa-miR-330-3p hsa-miR-338-3p hsa-miR-339-3p hsa-miR-33a-3p
hsa-miR-33b-3p hsa-miR-340-3p hsa-miR-340-5p hsa-miR-34b-3p hsa-miR-34c-3p hsa-miR-361-3p hsa-miR-376a-3p hsa-miR-376b-3p hsa-miR-379-3p hsa-miR-381-3p hsa-miR-410-3p hsa-miR-4252 hsa-miR-4277 hsa-miR-432-3p hsa-miR-4429 hsa-miR-449b-3p hsa-miR-454-3p hsa-miR-455-3p hsa-miR-486-3p hsa-miR-487a-3p hsa-miR-494-3p hsa-miR-495-3p hsa-miR-499a-3p hsa-miR-504-5p hsa-miR-513a-3p
hsa-miR-518e-3p hsa-miR-532-3p hsa-miR-544b hsa-miR-548b-3p hsa-miR-548d-3p hsa-miR-548m hsa-miR-548o-3p hsa-miR-575 hsa-miR-578 hsa-miR-581 hsa-miR-584-5p hsa-miR-587 hsa-miR-588 hsa-miR-653-5p hsa-miR-655-3p hsa-miR-675-3p hsa-miR-7-1-3p hsa-miR-7-2-3p hsa-miR-744-3p hsa-miR-758-3p hsa-miR-760 hsa-miR-762
